microRNA set: DSG2
Species: Homo sapiens
Database: miEAA, miRTarBase mature

microRNAs (29):
- hsa-miR-603
- hsa-let-7b-3p
- hsa-miR-1185-1-3p
- hsa-miR-300
- hsa-miR-30a-5p
- hsa-miR-8064
- hsa-miR-381-3p
- hsa-miR-215-3p
- hsa-miR-944
- hsa-let-7f-2-3p
- hsa-let-7a-3p
- hsa-miR-556-3p
- hsa-miR-124-3p
- hsa-let-7b-5p
- hsa-miR-15b-5p
- hsa-miR-510-3p
- hsa-miR-1-3p
- hsa-let-7f-1-3p
- hsa-miR-5700
- hsa-miR-1185-2-3p
- hsa-miR-98-3p
- hsa-miR-4789-5p
- hsa-miR-494-3p
- hsa-miR-155-5p
- hsa-miR-126-5p
- hsa-miR-4666a-3p
- hsa-miR-5589-3p
- hsa-miR-8485
- hsa-miR-6760-3p
